Organism: Homo sapiens
Source: Harmonizome dataset GeneSigDB Published Gene Signatures
Set type: PubMedID
Association: gene-PubMedID associations by PubMedID of publication reporting gene signature
Measurement: association by data aggregation

Genes (16):
CCN2, CDH5, COL9A1, CXCL8, ESM1, FN1, IGFBP3, LAMB1, LOXL2, MBP, PLP1, POSTN, PTGS2, RND3, SOCS3, VEGFA

Gene list: 15665281-Table5
Study: PMID:15665281
Link: http://genesigdb.org/genesigdb/signaturedetail.jsp?signatureId=15665281-Table5
